Transcription factor: FOXJ3 (forkhead box J3)
Species: Homo sapiens
Database: ChEA3 tissue library, fibroblast
Content: genes co-expressed with the factor in samples of this tissue

Co-expressed genes (300):
SIN3A, USP32, EP300, CNOT1, CDK12, ZNF609, STRN, NUFIP2, PRDM4, NUP153, CDYL, MED13, LARP1, TCF20, WNK1, HUWE1, PTBP3, ANKRD17, ASXL2, PRKDC, AFF4, AHCTF1, SCAF8, SMARCC1, XPO7,
AC087499.9, MED14, KIF2A, ACACA, TJP1, NSD1, SP1, DDX17, SMCR8, PRRC2C, WDFY3, BPTF, MBTD1, ALMS1, EIF4EBP2, RFX7, AGFG1, JMJD1C, SETD5, KMT2A, GSK3B, LRBA, TAB2, RBM12, MTOR,
CHD8, USP24, OTUD4, TASOR2, GTF2A1, WAPL, UBR5, CBL, MYSM1, TRIP12, RP11-493G17.4, CASK, KDM6A, AFF1, IPO7, POGZ, AFDN, XPO4, TAOK1, KDM1A, DCAF1, WAC, NFRKB, RP4-566D2.1, WBP11,
ADGRL2, ANAPC1, NUCLEOLIN, MYEF2, SCAPER, NR2C2, CRKL, SRRM2, NUP214, DUSP16, RP3-403A15.5, USP9X, UBR4, KIF1B, PANK3, ICE1, BTAF1, HIPK1, MACF1, CREBBP, USP54, NF1, PRPF8, CKAP5, YTHDC1,
ARFGEF1, CCDC6, CSDE1, CLASP1, RALGAPB, PIK3C2A, ARID1A, QSER1, MTND5P6, SCAF4, UBE4B, PUM1, HEATR1, KIF21A, SPEN, PATL1, G3BP2, RBM27, CERS6, BRAF, DHX9, PLAC1, ATF7IP, DIP2B, PAICS,
IPO5, REPS1, SF3B3, ATXN1L, DDX18, UBXN7, TAS2R43, TAF4B, SLC36A1, TICRR, SERBP1, RPRD1A, HOMER1, CELF1, CHD6, POLR1A, HTT, ARHGAP35, ADAR, TPR, AP1G1, SON, TOP2B, MSL2, PAK1,
CHML, ZNF592, XPO5, ZBTB5, PHKA2, RANBP2, MDC1, DGKH, SMG1, SECISBP2, FNBP1L, SMARCD1, TNKS, ARPP19, TNPO1, WDR82, PHF3, NUS1, HSPE1P16, UTRN, ECPAS, YBX1, ZNF532, TRIM33, RP11-673D15.8,
SLC7A1, MED13L, PNN, SMARCA5, SIK3, CAPRIN1, MEX3C, AK4, ANKRD50, SF3A1, ZNRF3, LLPHP1, HNRNPU, PIP5K1A, PHLPP1, ZNF300, CEP170, PHLPP2, CHD4, OGA, DENND11, ZKSCAN8, GPSM2, MED1, CPSF7,
SPRY4, ZSWIM6, TRRAP, PARD3, KLHL15, DLG1, RP11-403N16.5, RNF169, RPRD2, EIF3A, FUBP1, AP2B1, PABPC1, RFWD3, KDM5B, TP53BP2, DICER1, SENP1, ZNF507, GRK3, UBE2Q2P4Y, UBE2Q2P5Y, POU2F1, DYRK1A, USP25,
DDX6, PCNX1, LRP8, GTF3C4, TBC1D1, LRP6, PRR14L, CTNND1, MECP2, LUZP1, SNRNP200, NOTCH2, KDM2A, YWHAG, HNRNPA3, ZBTB39, BCL9, MAPK6, ZFYVE9, GATAD2A, ARHGAP32, CBX1, SMAD4, ZNF462, NUP205,
FOXN3, ITSN1, EPB41, ADAM22, TNKS2, RP5-849H19.2, MTREX, DDI2, STK35, AC021106.1, CASC3, ANP32A, PDS5A, PDPR, TET1, PPP4R3A, KMT2D, PPM1H, WWC1, IQGAP1, HNRNPUL1, NUDT21, CCDC88A, RCC2, HIVEP2,
ASNSP4, SMG7, NOP56P2, TMEM131, AMER1, ZBED4, B4GALT5, SELENOI, PAFAH1B1, TRIM24, ATP2A2, FEM1B, GGA2, HCFC1, CEP192, TLK2, NUP98, RBM33, APBB2, NOLC1, FMNL2, EPC2, RC3H2, SAP130, ERC1
